Organism: Bos taurus
Source: Gene Ontology annotations
Aspect: biological process
Evidence codes: IEA electronic annotation

Genes annotated directly (1):
- LATS2 (large tumor suppressor kinase 2): involved in, IEA

GO term: negative regulation of cell growth involved in contact inhibition
The negative regulation of cell growth in response to increased cell density.
Identifier: GO:0060243
Parent terms: is a negative regulation of cell growth; part of contact inhibition
